Curated Gene Ontology annotations of one organism
Evidence codes: ISS sequence or structural similarity

G protein-coupled opsin signaling pathway (biological process, GO:0016056)
- rho (Rhodopsin): involved in, ISS

absorption of visible light (biological process, GO:0016038)
- rho: involved in, ISS

transducin-mediated opsin signaling pathway (biological process, GO:0141190)
- rho: involved in, ISS

11-cis retinal binding (molecular function, GO:0005502)
- rho: enables, ISS

G protein-coupled photoreceptor activity (molecular function, GO:0008020)
- rho: enables, ISS

membrane (cellular component, GO:0016020)
- rho: located in, ISS

photoreceptor disc membrane (cellular component, GO:0097381)
- rho: located in, ISS

plasma membrane (cellular component, GO:0005886)
- rho: located in, ISS

Organism: Taurulus bubalis
